Organism: Homo sapiens
Source: TISSUES (Jensen lab), knowledge channel; confidence from 1 to 5
Aspect: BrendaTissueOBO

Genes annotated directly: confidence 4, UniProtKB-RC (212):
A8K854_HUMAN, ACAT1, ACAT2, ACO2, ACTB, AK1, ALB, ALDOA, APOA1, ARF1, ARHGDIA, ARPC5L, ATF1, ATIC, ATP5F1A, ATP5F1B, ATP5PD, BLVRB, CALM1, CALM2, CALM3, CALR, CAPG, CAPZA2, CBX1,
CBX5, CCT2, CCT5, CDC42, CERCAM, CFL1, CHMP4B, CKB, CNN3, CNRIP1, COL1A1, COL6A1, CRMP1, CRYM, DBN1, DCTN2, DDAH1, DPYSL2, DPYSL3, DPYSL5, DYNLRB1, ECH1, ECHS1, EEA1, EEF1B2,
EFHD2, EGFLAM, EIF5A, ENO1, ENO2, ERC1, ERH, ETFA, EZR, FABP3, FABP5, FABP7, FAM50A, FGB, FSCN1, FUBP1, FUBP3, FUS, GALK1, GAPDH, GFAP, GLOD4, GLRX3, GNB1, GRB2,
GRIPAP1, GSS, GSTP1, HBG1, HBG2, HDHD2, HEBP2, HNRNPA1, HNRNPA2B1, HNRNPA3, HNRNPC, HNRNPDL, HNRNPH1, HNRNPH2, HNRNPH3, HNRNPK, HNRNPL, HSP90AA1, HSPA4, HSPA5, HSPA8, HSPA9, HSPD1, HSPH1, HYOU1,
IDH1, IDH3A, IMMT, INA, IRGQ, ITPA, KHSRP, KRT1, LDHB, LGALS1, LMNB1, LMNB2, MAP1B, MAPT, NACA, NACA2, NDRG1, NDUFS1, NEFM, NME1, NONO, NSFL1C, OXCT1, P4HB, PA2G4,
PAFAH1B3, PARK7, PCBP1, PCBP2, PCMT1, PCNA, PDIA3, PDXP, PEA15, PEBP1, PFN2, PGAM1, PGK1, PGLS, PHB1, PHGDH, PPA1, PPIA, PPIB, PPP3R1, PRDX1, PRDX2, PRDX3, PRDX4, PRDX6,
PSMA1, PSMA6, PSMB7, PSMC2, PSMC3, PTMS, RABEP1, RBM4B, RHOB, RPLP0, RPS27A, RPSA, RUVBL1, SCRN1, SEC13, SEPHS1, SEPTIN11, SEPTIN5, SFPQ, SGTA, SHTN1, SNCA, SNCB, SOD1, SPTAN1,
SRI, SRR, SRSF1, ST13, STIP1, STMN1, STMN2, TAGLN3, TF, TMOD2, TPI1, TPM4, TPT1, TTN, TTR, TUBA1A, TUBA1B, TUBA1C, TUBB2A, TUBB2B, TUBB3, TXN, UBA52, UBB, UBC,
UBE2N, UBQLN1, UBXN1, UCHL1, UQCRC1, VCL, VCP, VDAC1, VDAC2, VIM, YWHAG, YWHAZ

Term: brain cell line
Identifier: BTO:0000255
Child terms with annotated genes: brain cortex cell line (211); brain endothelium cell line (1)
